Organism: Homo sapiens
Source: PathWhiz, Enrichment Map gene sets

Genes (5):
- ABCC4 (ATP binding cassette subfamily C member 4 (PEL blood group))
- GPBAR1 (G protein-coupled bile acid receptor 1)
- NR1H4 (nuclear receptor subfamily 1 group H member 4)
- SLC10A2 (solute carrier family 10 member 2)
- SLCO1A2 (solute carrier organic anion transporter family member 1A2)

Pathway: Bile Acid Direct Signalling Pathway (1)
Identifier: PW087627
